Set: PMC9338292-41467 2022 32098 MOESM13 ESM.xlsx-FigS3l-KL24hr Up
Species: Homo sapiens
Database: Enrichr library Rummagene signatures
Study: PMC9338292
Set type: gene sets mined from supplementary tables of open-access papers
Resource: https://rummagene.com/

Labelled up (913):
AAK1 AARS1 ABCA12 ABCA3 ABCA7 ABCD1 ABCG1 ABHD14B ABHD4 ABI3BP ABL2 ABLIM2 ABLIM3 ABTB1 ABTB2 ACCS ACP7 ACTA2 ACYP2 ADAMTS13 ADAMTS14 ADAMTS7 ADAMTSL4 ADCY4 ADCY7
ADGRG1 ADHFE1 ADM2 AGO4 AHNAK2 AIFM2 AKR1C1 AKR1C2 AKR1C3 AKR1C4 AKTIP ALDH1A3 ALDH1L2 ALOX12B ALOX15B ALOXE3 ALS2CL AMN AMN1 AMPD3 AOC2 AP5Z1 APH1B APOBEC3B APOBEC3D
APOBEC3F APOBEC3G APOBEC3H ARC ARFGEF3 ARHGAP27 ARHGAP31 ARHGEF2 ARHGEF37 ARL8B ASNS ASS1 ATF3 ATOSA ATOSB ATP12A ATP2B4 ATP2C2 ATP9A ATXN1 AVPI1 B3GNT3 B4GALNT2 BAMBI BBC3
BBS12 BCAS3 BCL2L1 BCL2L2 BCLAF3 BEX1 BEX2 BEX4 BHLHE40 BHLHE41 BICDL2 BIRC3 BLTP3A BLVRB BMF BMP2 BMP6 BNIP3L BRI3 BTBD19 BTBD8 BTG1 BTG2 C1QTNF1 C1RL
C3 CACFD1 CALCOCO1 CARD6 CARS1 CASP4 CASP5 CASP9 CASZ1 CBLB CBX4 CBX7 CCDC122 CCDC149 CCDC80 CCDC92 CCL20 CCL5 CCNA1 CCNG2 CCPG1 CD55 CD68 CDKL2 CDKL5
CDKN1A CDKN1C CDKN2A CDKN2B CDYL2 CEACAM1 CEACAM19 CEACAM5 CEACAM6 CEACAM7 CEBPB CEBPG CELSR3 CERCAM CFAP20DC CFLAR CGN CHAC1 CHD2 CHMP4C CHST2 CIART CLCF1 CLCN7 CLDN1
CLDN15 CLDN4 CLDN7 CLHC1 CLIC4 CLIP2 CLIP4 CLMN CMYA5 COBL COL22A1 COL4A4 COL8A2 CORO2B COX6B2 CPA6 CPEB2 CPEB3 CPEB4 CRAT CRB3 CRCT1 CREBRF CRY2 CRYBG2
CSF2 CSTB CTAGE1 CTAGE15 CTAGE4 CTAGE6 CTAGE8 CTAGE9 CTF1 CTH CTSD CTSO CTSS CWH43 CXCL1 CXCL16 CXCL2 CXCL3 CXCL5 CXCL6 CYB5D2 CYLD CYP1A1 CYP1B1 CYP2S1
CYP4F11 CYP4F12 CYP4F2 CYP4V2 CYSTM1 DAB2 DACT2 DAPK1 DBNDD1 DBP DCUN1D3 DDIT3 DDIT4 DENND2C DHDH DHRS3 DIXDC1 DMPK DMTN DNAJB2 DNAJB9 DNASE1 DNHD1 DOCK9 DOK4
DOP1B DQX1 DSC2 DSCAM DSG3 DUOXA1 DUSP10 DUSP8 DYNLT3 DYRK1B DYSF ECI1 ECM2 EDA2R EEIG1 EFCAB3 EHF EIF4E3 ELF3 ELOVL7 ENDOV ENO2 ENTPD2 EPB41L4A EPHB3
EPPK1 EPS8L1 ERBB3 EREG ERICH2 ERN1 ESM1 ESRP1 ESYT3 EZH1 FA2H FADS3 FAM110C FAM131A FAM161B FAM180A FAM50A FBXL16 FBXL20 FBXO10 FBXO25 FBXO32 FBXW10 FBXW10B FERMT1
FGF2 FHL1 FIBIN FICD FLCN FLNB FLNC FMNL1 FN3K FNBP1 FNDC4 FNIP1 FOLR2 FOLR3 FOXL2 FOXQ1 FRAS1 FTH1 FTL FUT2 FUT2BP FXYD3 FYN G0S2 GAA
GAB2 GAB4 GABARAPL1 GABARAPL3 GADD45A GARS1 GCLC GCNT2 GDF15 GFPT1 GGT1 GGT2P GGT3P GGTLC1 GGTLC2 GGTLC3 GIPR GJB4 GLIPR2 GLRX GMIP GOLT1A GPAT3 GPR37 GPRC5A
GPRC5C GPSM1 GPT2 GRB10 GREM1 GRHL1 GRHL3 GRIN3B GSAP GSE1 GSTM4 GSTO1 GTPBP2 GULP1 H1-0 H1-2 H2AC25 H2AC4 H2AC8 H2BC13 H2BC5 HAP1 HBEGF HBP1 HCAR2
HCAR3 HDAC11 HDAC5 HDAC9 HECW2 HEPHL1 HES2 HGSNAT HHIPL1 HID1 HINT3 HIPK2 HIVEP1 HKDC1 HMGCL HMOX1 HS1BP3 HSD17B14 HSD17B2 HSPA13 HSPBAP1 ICA1 ICAM1 IDUA IFRD1
IGF2R IGFBP3 IL13RA2 IL1A IL1B IL1R2 IL1RN IL33R IL36B IL36G IL36RN INA INAFM1 INAVA INHBA INPP5D INSR IQANK1 IRAK2 IRF5 IRF6 IRS2 ISG20 ITGA5 ITGB2
ITPKC JARID2 JHY JMY JUP KANSL1 KANSL1L KCNAB2 KCNG1 KCNJ5 KCNK1 KCTD11 KCTD13 KDM6B KDM7A KHNYN KIAA1614 KIF13B KIF21B KIF26B KLF12 KLF3 KLF5 KLF9 KLHDC7B
KLHL24 KLHL28 KLK10 KLK11 KLK7 KPNA7 KRT13 KRT15 KRT19 KRT33A KRT6A KRT6B KRT6C KRT80 KYNU L1CAM L3MBTL4 LACC1 LAMA1 LAMA3 LAMB2 LAMB3 LAMC2 LAMP3 LARP6
LBH LBX2 LCN2 LCP1 LDAF1 LGI2 LHFPL2 LHX5 LLGL2 LMF1 LMO4 LMO7 LRAT LRP1 LRP10 LRP11 LRRC49 LRRC56 LRRC75B LRRC8B LRRN1 LURAP1L LY96 LYRM1 LYST
LZTS3 MAB21L4 MAF MAFB MAFF MAGI2 MAOA MAP1B MAP1LC3A MAP1LC3B MAP1LC3B2 MAP2 MAP3K7CL MAPK8IP2 MARCO MARF1 MAST3 MAST4 MCTP1 MDM2 MEGF6 MEIS3 MEIS3P1 MEIS3P2 METRNL
METTL25B MGAT4A MIA2 MID2 MIF4GD MINDY2 MKNK2 MME MMP1 MMP10 MMP19 MMP25 MMP28 MMP9 MOAP1 MORN4 MPZL3 MR1 MRAS MT1X MT2A MTHFR MTMR3 MTSS1 MUC1
MUC20 MXD1 MXD4 MXI1 MYCL MYCLP1 MYO15B MYO5B MYO5C NATD1 NCF2 NCOA1 NCOA7 NDRG1 NDRG4 NECTIN4 NEDD9 NEURL1 NFATC2 NFE2L1 NFKB2 NFKBIZ NIBAN1 NIPA1 NLRP1
NLRP10 NOD2 NOL4L NOTCH3 NPAS1 NPAS2 NPC1 NPDC1 NPR2 NR1D1 NR1D2 NR4A1 NRBF2 NRCAM NRIP3 NRP1 NSUN7 NTN4 NUPR1 OCLN OPLAH OPTN ORAI3 OSBP2 OSCAR
OSGIN1 OSMR OSTM1 OVOL1 P2RX4 P4HA2 P4HTM PADI2 PAMR1 PANX2 PAOX PAPPA2 PARD3B PAX8 PBLD PBX4 PBXIP1 PCDH1 PCDHAC2 PCDHGA12 PCDHGB7 PCK2 PCLO PCMTD1 PCNX2
PDCD4 PDE2A PELI2 PER2 PER3 PFKFB2 PGPEP1 PHF24 PHLDA1 PHLDA3 PHYKPL PIK3AP1 PIK3IP1 PITPNM3 PKD1 PKIB PKN1 PLA2G4C PLA2G4F PLAAT3 PLAUR PLCD1 PLCG2 PLCXD2 PLEKHA7
PLEKHF1 PLEKHG1 PLEKHM1 PLEKHN1 PLPP1 PLXNA3 PNPLA8 PNRC1 PODXL POLD4 POU2F2 PPARA PPL PPP1R15A PPP1R3B PPP2R2C PPP2R5B PPP4R4 PRDM1 PRKAB2 PRR15 PRSS22 PRSS8 PRX PSAT1
PSG1 PSG3 PSG4 PSG6 PSG7 PSG8 PSG9 PTGS2 PTK6 PTP4A3 PTPRH PTPRM PTPRR QPCT RAB11FIP4 RAB3IL1 RAB6A RAB6C RAB6D RAB9A RAET1E RAET1G RAET1L RALGPS1 RAP1GAP
RASGEF1B RASSF5 RASSF6 RBCK1 RELB RESF1 RGS3 RHBDL1 RHBDL2 RHCG RHOF RHPN2 RHPN2P1 RIOK3 RIT1 RND1 RND3 RNF103 RNF112 RNF208 RNF223 RNF227 RNPEPL1 ROBO4 RPS6KA2
RRAD RRAGC RRAGD RSPH3 RUBCNL RUNDC3A RUSC2 RWDD2A SAA1 SAA2 SACK1E SAMD12 SARS1 SAT1 SATB1 SATB2 SCEL SCN3B SCN9A SDR16C5 SDSL SEL1L3 SELPLG SEMA3B SERPINB1
SERPINB2 SERPINB9 SERPING1 SESN2 SEZ6L2 SGPP2 SGTB SH3BP2 SH3KBP1 SH3PXD2A SHC2 SHISA4 SIGIRR SLAMF7 SLC12A6 SLC16A3 SLC17A5 SLC1A4 SLC22A15 SLC28A3 SLC29A4 SLC2A12 SLC2A14 SLC2A3 SLC35D2
SLC35F4 SLC41A2 SLC49A4 SLC4A5 SLC4A8 SLC5A1 SLC66A1 SLC67A1 SLC6A20 SLC6A9 SLC7A11 SLC9A2 SLFN5 SLPI SMCO2 SMIM14 SMOX SMPD1 SNX24 SOCS1 SORT1 SOS2 SPATA18 SPIRE1 SPOCD1
SPPL2A SPRR1B SPRR2A SPRR2B SPRR2D SPRR2E SPRR2F SPRR2G SQSTM1 ST6GALNAC2 STAT5A STC2 STEAP4 SULT2B1 SYN1 SYNE1 SYNE3 SYNE4 SYNGR3 SYNPO SYT14 SYT7 SYTL3 TADA2B TCP11L2
TEC TEF TENT5A TFRC THNSL2 TIMP2 TINCR TINF2 TLCD2 TM4SF19 TMC4 TMC6 TMC7 TMEM125 TMEM132B TMEM255B TMEM265 TMEM38A TMEM45B TMEM61 TMEM80 TMEM8B TMEM92 TMPRSS11B TMPRSS4
TMTC1 TNFAIP2 TNFAIP3 TNFRSF10A TNFRSF10B TNFRSF10C TNFRSF10D TNFRSF14 TNFSF15 TNIP1 TOM1 TOX3 TP53INP1 TP53INP2 TPP1 TPPP TRAF1 TRANK1 TRIB1 TRIB3 TRIM8 TRNP1 TRPM4 TRPV3 TSC22D3
TSGA10 TSLP TSPAN1 TSPYL2 TTC39A TTC9 TTLL1 TULP4 TXNRD1 TYMP UBE2H UBL3 ULBP1 ULBP2 ULBP3 ULK1 UNC13D UNC5B UPP1 UST VEGFA VGF VGLL3 VLDLR VPS9D1
VWA5A WARS1 WASL WDR45 WFDC2 WFDC5 WIPI1 WNK4 WNT9A XBP1 YPEL2 YPEL3 YPEL5 ZBTB20 ZBTB43 ZC3H6 ZCWPW1 ZDBF2 ZEB1 ZER1 ZFAND3 ZFHX2 ZFP36 ZFTRAF1 ZFYVE1
ZMYND15 ZNF185 ZNF319 ZNF385C ZNF419 ZNF524 ZNF750 ZNF773 ZSCAN18 ZSWIM4 ZSWIM8 ZXDA ZXDB
